# mitochondrial [2Fe-2S] assembly complex

Organism: Xenopus tropicalis
Source: Gene Ontology annotations
Aspect: cellular component
Evidence codes: IEA electronic annotation

A protein complex capable of forming 2Fe-2S clusters in mitochondria. In humans it consists of ISCU, NFS1, LYRM4, NDUFAB1 and FXN.

Genes annotated directly (2):
- iscu (iron-sulfur cluster assembly enzyme): part of, IEA
- nfs1 (NFS1 cysteine desulfurase): part of, IEA

Identifier: GO:0099128
Synonyms: mitochondrial ISCU complex
Parent terms: is a mitochondrial protein-containing complex; is a L-cysteine desulfurase complex; is a iron-sulfur cluster assembly complex
